DNA synthesis (DNA synth)
Therapeutic Target Database, successful target



Drugs by highest clinical status
Approved: Nelarabine (binder)
Phase 3: acelarin (inhibitor); Glufosfamide (inhibitor)
Phase 1: FF-10502-01 (inhibitor); TAR-200 (inhibitor)
Discontinued in Phase 2: CLOTURIN (modulator)
Terminated: EPD-clofarabine (inhibitor)
